Organism: Homo sapiens
Source: Enrichr library TRANSFAC and JASPAR PWMs
Set type: genes with a predicted binding motif of a transcription factor near the promoter
Resource: http://jaspar.genereg.net/html/DOWNLOAD/

Genes (88):
SYBU, FAM89A, PMF1, RNASE1, UCKL1, WDR47, SECTM1, NALCN, PMF1-BGLAP, MSL2, ENOX2, GPR183, TMEM127, MBTPS2, CYBRD1, NOS2, PCP4L1, RTCB, SNRPA, SEPTIN9, LTBP4, PCDHGB7, TTC39B, CCAR2, FLNC,
ATAD2B, SPATA8, SLC12A7, XDH, BTBD16, NRIP2, RBM15, KRTAP10-12, AVPR2, KRTAP4-5, PPP1R18, CYP3A5, CCL13, L3MBTL4, LOC285033, RPS25, KCNA7, CCDC154, CHD8, SLC38A3, MS4A5, ACP7, TMT1B, SCAND3, HSD17B10,
PEPD, EIF2AK2, SLC39A8, ZNF660, PRR13, SULT2A1, MOSMO, SH2D3C, CYP2C9, AARSD1, RPS19BP1, CYP3A4, NR4A3, CYP2B6, FASTKD4, NAT16, BDNF, KAT5, TRPV6, POMT1, MYO15A, BCAT1, CSTF2, DNAH9, CYP3A7,
UBA5, MIDEAS, CX3CR1, ZBTB7A, DNAJC10, ADH6, TTC17, FCHO1, FFAR1, DCTN1, PPARD, ZNF488, ACTMAP

Gene list: VDR (human)
